GO term: mitochondrial tryptophanyl-tRNA aminoacylation
Species: Canis lupus familiaris
Database: Gene Ontology annotations
Description: The process of coupling tryptophan to tryptophanyl-tRNA in a mitochondrion, catalyzed by tryptophanyl-tRNA synthetase. In tRNA aminoacylation, the amino acid is first activated by linkage to AMP and then transferred to either the 2'- or the 3'-hydroxyl group of the 3'-adenosine residue of the tRNA.
Identifier: GO:0070183
Parent terms: is a tryptophanyl-tRNA aminoacylation; is a tRNA aminoacylation for mitochondrial protein translation
Aspect: biological process
Evidence codes: IEA electronic annotation

Genes annotated directly (1):
- WARS2 (tryptophanyl tRNA synthetase 2, mitochondrial): involved in, IEA
